Organism: Mus musculus
Source: miEAA, miRWalk Pathways mature

microRNAs (14):
mmu-miR-149-5p, mmu-miR-541-5p, mmu-miR-7b-5p, mmu-miR-362-5p, mmu-miR-19b-3p, mmu-miR-301b-3p, mmu-miR-122-5p, mmu-miR-181a-5p, mmu-miR-758-3p, mmu-miR-124-3p, mmu-miR-324-3p, mmu-miR-9-5p, mmu-let-7b-5p, mmu-miR-34b-5p

microRNA set: mmu00380 Tryptophan metabolism
